Organism: Homo sapiens
Source: miEAA, miRPathDB GO Biological process mature

microRNAs (33):
- hsa-miR-1-3p
- hsa-miR-130a-3p
- hsa-miR-130b-3p
- hsa-miR-133b
- hsa-miR-135b-5p
- hsa-miR-144-5p
- hsa-miR-145-5p
- hsa-miR-146a-5p
- hsa-miR-148a-3p
- hsa-miR-149-5p
- hsa-miR-18a-5p
- hsa-miR-190a-3p
- hsa-miR-199a-5p
- hsa-miR-19a-3p
- hsa-miR-200b-3p
- hsa-miR-200c-3p
- hsa-miR-21-5p
- hsa-miR-221-3p
- hsa-miR-23a-3p
- hsa-miR-27a-3p
- hsa-miR-301a-3p
- hsa-miR-301b-3p
- hsa-miR-31-5p
- hsa-miR-331-3p
- hsa-miR-34a-5p
- hsa-miR-3666
- hsa-miR-4295
- hsa-miR-448
- hsa-miR-454-3p
- hsa-miR-487a-3p
- hsa-miR-5011-5p
- hsa-miR-625-3p
- hsa-miR-99b-3p

microRNA set: regulation of supramolecular fiber organization
